Organism: Homo sapiens
Source: DISEASES (Jensen lab), knowledge channel; confidence from 1 to 5

Genes annotated directly (3):
- SAA2 (serum amyloid A2): confidence 3, AmyCo | confidence 4, AmyCo
- MFGE8 (milk fat globule EGF and factor V/VIII domain containing): confidence 4, AmyCo
- SAA1 (serum amyloid A1): confidence 3, AmyCo | confidence 4, AmyCo

Genes annotated directly: confidence 4, UniProtKB-KW (16):
- ABCA1 (ATP binding cassette subfamily A member 1)
- APOA1 (apolipoprotein A1)
- APOB (apolipoprotein B)
- APOBR (apolipoprotein B receptor)
- BGN (biglycan)
- CETP (cholesteryl ester transfer protein)
- COL3A1 (collagen type III alpha 1 chain)
- FOXE3 (forkhead box E3)
- IPO8 (importin 8)
- LDLRAP1 (low density lipoprotein receptor adaptor protein 1)
- LOX (lysyl oxidase)
- LPA (lipoprotein(a))
- MFAP5 (microfibril associated protein 5)
- RSAD2 (radical S-adenosyl methionine domain containing 2)
- TGFB2 (transforming growth factor beta 2)
- THSD4 (thrombospondin type 1 domain containing 4)

Genes annotated directly: confidence 5, MedlinePlus (34):
- ABCC6 (ATP binding cassette subfamily C member 6)
- ACVRL1 (activin A receptor like type 1)
- ADA2 (adenosine deaminase 2)
- AGT (angiotensinogen)
- AGTR1 (angiotensin II receptor type 1)
- ATP2B1 (ATPase plasma membrane Ca2+ transporting 1)
- BMPR2 (bone morphogenetic protein receptor type 2)
- CCM2 (CCM2 scaffold protein)
- CTNNB1 (catenin beta 1)
- EDNRA (endothelin receptor type A)
- EIF2AK4 (eukaryotic translation initiation factor 2 alpha kinase 4)
- ELN (elastin)
- ENG (endoglin)
- ENPP1 (ectonucleotide pyrophosphatase/phosphodiesterase 1)
- FZD4 (frizzled class receptor 4)
- GDF2 (growth differentiation factor 2)
- GNAQ (G protein subunit alpha q)
- HLA-B (major histocompatibility complex, class I, B)
- KIF11 (kinesin family member 11)
- KRIT1 (KRIT1 ankyrin repeat containing)
- LIFR (LIF receptor subunit alpha)
- LRP5 (LDL receptor related protein 5)
- NDP (norrin cystine knot growth factor NDP)
- NOS2 (nitric oxide synthase 2)
- NOS3 (nitric oxide synthase 3)
- PDCD10 (programmed cell death 10)
- PTGIS (prostaglandin I2 synthase)
- RNF213 (ring finger protein 213)
- SELE (selectin E)
- SMAD4 (SMAD family member 4)
- TEK (TEK receptor tyrosine kinase)
- TSPAN12 (tetraspanin 12)
- VHL (von Hippel-Lindau tumor suppressor)
- ZNF408 (zinc finger protein 408)

Genes annotated directly: confidence 5, MedlinePlus | confidence 4, UniProtKB-KW (8):
- FBN1 (fibrillin 1)
- SMAD3 (SMAD family member 3)
- MYH11 (myosin heavy chain 11)
- MYLK (myosin light chain kinase)
- ACTA2 (actin alpha 2, smooth muscle)
- TGFBR2 (transforming growth factor beta receptor 2)
- PRKG1 (protein kinase cGMP-dependent 1)
- TGFBR1 (transforming growth factor beta receptor 1)

Further genes annotated to more specific terms (139):
- AAMP (angio associated migratory cell protein)
- ABHD11 (abhydrolase domain containing 11)
- ACAD9 (acyl-CoA dehydrogenase family member 9)
- ACTC1 (actin alpha cardiac muscle 1)
- ACTN2 (actinin alpha 2)
- ADAMTS2 (ADAM metallopeptidase with thrombospondin type 1 motif 2)
- ADGRE2 (adhesion G protein-coupled receptor E2)
- AEBP1 (AE binding protein 1)
- AGRN (agrin)
- AKT1 (AKT serine/threonine kinase 1)
- ANGPT1 (angiopoietin 1)
- APCS (amyloid P component, serum)
- APOE (apolipoprotein E)
- APP (amyloid beta precursor protein)
- ATM (ATM serine/threonine kinase)
- B2M (beta-2-microglobulin)
- B3GALT6 (beta-1,3-galactosyltransferase 6)
- B4GALT7 (beta-1,4-galactosyltransferase 7)
- BAZ1B (bromodomain adjacent to zinc finger domain 1B)
- BCL7B (BAF chromatin remodeling complex subunit BCL7B)
- BMPR1B (bone morphogenetic protein receptor type 1B)
- BRAF (B-Raf proto-oncogene, serine/threonine kinase)
- BUD23 (BUD23 rRNA methyltransferase and ribosome maturation factor)
- C1R (complement C1r)
- C1S (complement C1s)
- CALR3 (calreticulin 3)
- CAV1 (caveolin 1)
- CBLN2 (cerebellin 2 precursor)
- CCND1 (cyclin D1)
- CHST14 (carbohydrate sulfotransferase 14)
- CLDN3 (claudin 3)
- CLDN4 (claudin 4)
- CLIP2 (CAP-Gly domain containing linker protein 2)
- CLU (clusterin)
- COL12A1 (collagen type XII alpha 1 chain)
- COL1A1 (collagen type I alpha 1 chain)
- COL1A2 (collagen type I alpha 2 chain)
- COL4A1 (collagen type IV alpha 1 chain)
- COL5A1 (collagen type V alpha 1 chain)
- COL5A2 (collagen type V alpha 2 chain)
- CSRP3 (cysteine and glycine rich protein 3)
- CST3 (cystatin C)
- CXCR4 (C-X-C motif chemokine receptor 4)
- DBH (dopamine beta-hydroxylase)
- DNAJC30 (DnaJ heat shock protein family (Hsp40) member C30)
- DSE (dermatan sulfate epimerase)
- EIF4H (eukaryotic translation initiation factor 4H)
- F12 (coagulation factor XII)
- FCRL4 (Fc receptor like 4)
- FGFR3 (fibroblast growth factor receptor 3)
- FKBP14 (FKBP prolyl isomerase 14)
- FKBP6 (FKBP prolyl isomerase family member 6 (inactive))
- FLNA (filamin A)
- FZD9 (frizzled class receptor 9)
- GLA (galactosidase alpha)
- GPC1 (glypican 1)
- GTF2I (general transcription factor IIi)
- GTF2IRD1 (GTF2I repeat domain containing 1)
- GTF2IRD2 (GTF2I repeat domain containing 2)
- HLA-DPB1 (major histocompatibility complex, class II, DP beta 1)
- HS3ST6 (heparan sulfate-glucosamine 3-sulfotransferase 6)
- hsa-miR-590-5p
- HSPG2 (heparan sulfate proteoglycan 2)
- IRF4 (interferon regulatory factor 4)
- ITM2B (integral membrane protein 2B)
- ITPKC (inositol-trisphosphate 3-kinase C)
- JPH2 (junctophilin 2)
- KCNA5 (potassium voltage-gated channel subfamily A member 5)
- KCNK3 (potassium two pore domain channel subfamily K member 3)
- KLLN (killin, p53 regulated DNA replication inhibitor)
- KNG1 (kininogen 1)
- LAT2 (linker for activation of T cells family member 2)
- LIG4 (DNA ligase 4)
- LIMK1 (LIM domain kinase 1)
- MAF (MAF bZIP transcription factor)
- METTL27 (methyltransferase like 27)
- MLXIPL (MLX interacting protein like)
- MT-ND1 (mitochondrially encoded NADH dehydrogenase 1)
- MT-ND4 (mitochondrially encoded NADH dehydrogenase 4)
- MT-ND5 (mitochondrially encoded NADH dehydrogenase 5)
- MT-ND6 (mitochondrially encoded NADH dehydrogenase 6)
- MT-TH (mitochondrially encoded tRNA histidine)
- MT-TL1 (mitochondrially encoded tRNA leucine 1 (UUA/G))
- MT-TV (mitochondrially encoded tRNA valine)
- MYBPC3 (myosin binding protein C3)
- MYD88 (MYD88 innate immune signal transduction adaptor)
- MYH7 (myosin heavy chain 7)
- MYL2 (myosin light chain 2)
- MYL3 (myosin light chain 3)
- MYOF (myoferlin)
- MYOZ2 (myozenin 2)
- NCF1 (neutrophil cytosolic factor 1)
- NEXN (nexilin F-actin binding protein)
- NOTCH3 (notch receptor 3)
- NSUN5 (NOP2/Sun RNA methyltransferase 5)
- PIK3CA (phosphatidylinositol-4,5-bisphosphate 3-kinase catalytic subunit alpha)
- PLCG2 (phospholipase C gamma 2)
- PLG (plasminogen)
- PLN (phospholamban)
- PLOD1 (procollagen-lysine,2-oxoglutarate 5-dioxygenase 1)
- PNPO (pyridoxamine 5'-phosphate oxidase)
- PRDM5 (PR/SET domain 5)
- PRKAG2 (protein kinase AMP-activated non-catalytic subunit gamma 2)
- PTEN (phosphatase and tensin homolog)
- PWWP3A (PWWP domain containing 3A, DNA repair factor)
- RFC2 (replication factor C subunit 2)
- SCN9A (sodium voltage-gated channel alpha subunit 9)
- SDC1 (syndecan 1)
- SDC2 (syndecan 2)
- SDC3 (syndecan 3)
- SDHB (succinate dehydrogenase complex iron sulfur subunit B)
- SDHC (succinate dehydrogenase complex subunit C)
- SDHD (succinate dehydrogenase complex subunit D)
- SEC23B (SEC23 homolog B, COPII component)
- SERPINA3 (serpin family A member 3)
- SERPING1 (serpin family G member 1)
- SLC39A13 (solute carrier family 39 member 13)
- SMAD9 (SMAD family member 9)
- SMARCAL1 (SNF2 related chromatin remodeling annealing helicase 1)
- SP110 (SP110 nuclear body protein)
- STING1 (stimulator of interferon response cGAMP interactor 1)
- STX1A (syntaxin 1A)
- TBL2 (transducin beta like 2)
- TCAP (titin-cap)
- TGFB3 (transforming growth factor beta 3)
- THBS2 (thrombospondin 2)
- TMEM270 (transmembrane protein 270)
- TNNI3 (troponin I3, cardiac type)
- TNNT2 (troponin T2, cardiac type)
- TNXB (tenascin XB)
- TPM1 (tropomyosin 1)
- TRIM50 (tripartite motif containing 50)
- TSC1 (TSC complex subunit 1)
- TSC2 (TSC complex subunit 2)
- TTN (titin)
- VCL (vinculin)
- VPS37D (VPS37D subunit of ESCRT-I)
- WWP1 (WW domain containing E3 ubiquitin protein ligase 1)
- ZNF469 (zinc finger protein 469)

Term: vascular disease
A cardiovascular system disease that primarily affects the blood vessels which includes the arteries, veins and capillaries that carry blood to and from the heart.
Identifier: DOID:178
Synonyms: vascular diseases; vascular disorder; vascular tissue disease
Parent terms: is a cardiovascular system disease
Child terms with annotated genes: artery disease (111); STING-associated vasculopathy with onset in infancy (1); capillary disease (1); retinal vascular disease (7); hepatic vascular disease (1); ischemia (1); peripheral vascular disease (6); vascular hemostatic disease (44); cerebrovascular disease (28); vasculitis (6); vein disease (1); Embolism and Thrombosis (1); Aneurysm (17); Angiomatosis (4); Veno-Occlusive Disease (1); Vascular Tissue Neoplasms (18); vascular skin disease (14)
